Organism: Drosophila melanogaster
Source: FlyBase phenotype annotations (phenotypic class, or the anatomical structure affected)

Genes whose perturbation gives this phenotype (2):
- elav (embryonic lethal abnormal vision): elav<E476> PMID:17049509; elav<5> PMID:17049509
- SoxN (SoxNeuro): SoxN<U6-35> PMID:12183374

Phenotype: EG neuron
Interneuron that is part of a cluster of 10-12 eagle (FBgn0000560) expressing neurons deriving from multiple neuroblasts. Axons extend across the midline via the anterior commissure.
Identifier: FBbt:00001579
Parent terms: is a larval interneuron; is a primary interneuron; part of larval ventral nerve cord
